Organism: Homo sapiens
Source: Harmonizome dataset GO Biological Process Annotations
Set type: biological process
Association: gene-biological process associations from curated gene annotations
Measurement: association by literature curation

Genes (2175):
EDN1 FOXR2 ACVR1 HOXA10 NPAS1 RORC SMARCD3 PRMT1 HNRNPAB GPER1 PPP2CA HELLS KLF3 RIPPLY3 BHLHE40 PHTF2 EAPP ADIRF CDC73 PELP1 KLF2 NOTO MED26 ELP3 CAVIN1
DLX3 LHX9 BRD4 MYDGF PPARG GRIP1 KMT2E MMP14 RUNX3 ORC2 BACH1 PATZ1 MAF1 CSF3 LTF NEDD8 LDB2 MBD2 C1QBP GDF1 DHX33 ATXN3 SIRT5 CGGBP1 MTERF4
MED17 CBX5 EIF2A CBL DDR2 CXCL10 RPS14 MED29 BANP SMYD2 OTULIN RBBP7 CNOT1 MEAF6 JADE1 BRD3 ERBB4 RPAP2 ALX4 CBX3 CHEK2 CREB3L3 APBB3 NFYC GFI1B
ELF2 ASCC3 HOXB8 INPP5K PFN1 SLIRP NKX3-1 HNRNPD RFX5 AGER ID4 IKBKG NFKBIZ FST DDI2 GATA5 GPBP1 NELFB ARID5B HRG FLI1 NEDD4 HOXD10 RIPK1 SIM2
MIER3 ELP4 CNBP KHDRBS1 MORF4L1 KMT2D SMO HOXC10 NEK4 MEGF8 NRF1 HESX1 CAPN3 IL26 PTH HSF4 NKX6-1 SIAH2 ASCL4 FOXD3 ANP32A HOPX AHRR CDCA7L PTHLH
CHEK1 IRAK1BP1 E2F5 ARID2 NKAP NR0B2 PKN1 MAPK12 EIF4A2 HAS3 GPBP1L1 ABLIM1 MIDEAS RFX4 GAS7 MCRS1 RLF CREB3 LHX5 SFMBT2 IFNB1 BCORL1 NIF3L1 BACH2 FIGLA
ATAD2 SCML2 AKAP17A ELK1 COL1A1 ACTN2 GTF2F1 MITF DHFR DNM2 FOXK1 SAMD11 CCDC59 GTF2H3 CIC PBX4 PLA2G1B IGF1R SCAND1 HIC2 LDB1 HBP1 DRD2 IL25 EOMES
CA9 CBFA2T2 CAMK1 LIN54 MORF4L2 BRIP1 RYBP MUSK SMAD2 NLRC3 GRM5 FUBP3 RPTOR FZD1 SAP30L MYBL2 S100A12 NPAS2 RORA ING1 MYRF SEMA4D EPO NOTCH4 PARP1
SIN3A DDIT3 ARNT GTF2A2 DAPK3 CSRNP1 CCNA2 RNF25 SCMH1 PPARD CENPU FOXI3 CEBPD DMAP1 SHOX2 KMT5A LRP8 GTF2IRD1 CREB3L4 CNOT9 NFAT5 HBE1 RBCK1 KLF7 ARF4
S100A1 ATF5 ISL1 DAP KHDRBS3 EFNA1 BZW1 MAP2K6 SCAI CBX7 SGF29 PSMC5 MAP2K3 ATF2 RNF31 FOXH1 LBH FOXE1 GMEB1 APEX1 CASZ1 PDPK1 CIB1 KRABD4 NKX1-2
GATA6 CIDEC CHAF1B ATOH7 IFNL1 PAX4 HIC1 IL33 SARNP IRF2BPL RNF6 RIPK2 CHD2 LHX2 PICALM ASH2L CBX4 PPARGC1B MED4 AURKB OGG1 PKNOX1 HOXC9 FOXI1 RAI1
APP SLTM HES5 RBPMS ARID3B PEG3 DPPA4 KLF10 NKX2-3 HIPK3 GALR3 BCL9 EGLN3 NR1D1 KAT2B BCL2L12 IRF5 SAP25 FGF8 MT3 RHOXF2 RING1 MECOM NAB2 IL11
NCOR1 HRAS AGO1 PARP15 CASP8AP2 NAT14 HMGA1 HOXC6 PIM2 DVL2 PRMT5 NHLH2 FSTL1 L3MBTL3 PNN SNAPC4 NFE2L3 SETD1A PRKCZ DACH1 PID1 SIN3B LANCL2 IRF2BP1 HSPA5
NKX6-3 POLR2L CIDEA PITX2 CHD5 SERTAD1 GLIS2 CAMK2A ICE1 CREBRF HSBP1 NFATC2IP LBX1 NTRK1 RB1CC1 ETV6 NUFIP1 FGF2 MXI1 PROX1 PRDM14 MYSM1 LHX4 GDF2 HLF
HAND1 DICER1 HFE EIF2AK3 PLA2G10 GON4L MMS19 HAX1 FOXN2 MCTS1 GCG NCOA6 NCOA4 BLM RTRAF PRDX3 FGF10 BMP6 NGF NUPR1 INHBA MRTFA DDRGK1 PINK1 MAFA
BCL3 MEOX2 PHB2 HIVEP2 LIMS1 DLX6 ROR2 PTPN14 FOXB1 ATF7IP2 DAB2 SNF8 POU3F2 ALX3 LCORL NR3C1 NEDD4L PPP1R15A MED24 PTCH1 KLF4 BAZ1A ESF1 PYGO1 NFIC
PPARGC1A DMRT1 KRABD2 HACE1 PCGF1 JMY ALYREF KDM5C FOXF1 ICE2 COMMD4 GMCL1 KDM6B ARL2BP CREB3L2 DRD3 DYNLL1 SENP2 NCOA3 CEP290 RPRD1A S100A9 NOD1 IFT74 E2F7
CDKN2B NFE4 NFE2 MDM2 RARG MAPK8IP1 EGLN2 PARP10 BCL6B ABCA2 DLX2 NEUROG2 POLR3C CSRNP2 PRKDC RFX1 NONO PIAS4 IRF8 CITED2 ACTR5 SMYD1 GCM2 IGF2 MESP1
KDM5A ATP2B4 NFKBIB DBP INO80B RXRG DEK ILF3 PRKCQ IL6 HMBOX1 PRMT8 ELL3 HDGFL1 ATP1B4 EGLN1 MEPCE GBX2 RBL1 CTCFL HOXB6 FOXL1 CPEB3 HMGN1 MSRB2
FOXO1 ELL2 PAX3 MAP3K10 LZTR1 RELB FRYL GZF1 DMRT2 EZH2 PSMA6 LIMD1 HDAC6 MTERF3 LIF PLRG1 DPPA2 BCL6 BTK PDGFB SNAPC5 LEP FGF1 RAMP3 IL10
OVOL1 MED21 EPCAM ONECUT1 HCK FOXD4L1 PLCB1 DMBX1 CELA1 PRAMEF17 EYA1 KHSRP FOXJ1 MNDA HBZ MAMSTR MLX ITGA6 ACVR2A CDC6 CHTOP KDM3A CBX8 COPS2 SIRT4
PLAGL1 HOXD3 PTEN FASLG PCGF6 JAK3 RERE PKIG FOXJ2 NR2E3 AGRN RTF1 PELI1 KLF8 BTG1 CHURC1-FNTB MRPL12 RCOR1 BCL7A CSRNP3 PER3 GTF2E1 ECD CSNK2A2 SNAPC1
PRAMEF22 FOXL2 SLC30A9 ERCC6 PHF5A PHF21A MED7 CTNND1 GTF2IRD2B BMP15 NDN LZTS1 ASCC1 KLHL31 HIF1A ITGB2 MSX1 CCNH AGT HELZ2 CENPK MED12 CIART EDA CEBPE
ATXN1L PRAMEF2 EAF2 HIVEP1 BARHL1 RBBP4 MXD3 BHLHA15 KANK1 KAT6B PARP14 PRAMEF15 GSK3A MUC1 IFNA2 MESP2 SLC9A1 FGFR2 CALCOCO1 MAK INSR CRY2 NELFE IFI16 HOXB1
OSR1 NR2C1 BPTF BNC2 NACC2 NTF3 PEX14 APBB2 ATXN3L HEXIM1 SETSIP EID1 IRF9 OTUD7B SCGB1A1 SCRT1 BARX1 CYLD PIDD1 LCOR BRCA1 CDK5R1 ATF7IP FIZ1 DUXA
PLAGL2 RHOXF2B HEXIM2 GRHL2 ETV1 NFYB AIP MSC MED1 NCK1 FAM120B COMMD7 PRKN CAPRIN2 MXD1 SCML1 MAPK15 PAX6 GLI1 CCNT1 FBXW7 INO80 LHX6 KPNA6 KAT6A
HES7 UTP4 DNTTIP1 ESRRB MOSPD1 HCFC1 CTCF HIPK1 HMOX1 ENG PTOV1 ECSIT HAT1 KRABD1 CNOT6L HOXD11 GCM1 ERC1 RAX2 CNOT3 HOXD8 KDM4D DCC CCNK ABLIM2
DACT1 MAPK9 PHF20 BRF2 MED10 NFIX GPS2 KHDRBS2 IKBKB NLRP12 BRCA2 PKHD1 PER1 CAND1 NOS1 NOL11 CDYL DMRTC2 GTF2H1 GSC2 REL PCBD1 PRDM4 MALT1 ELANE
BMAL2 CASK LPIN1 SKIL KLF5 PF4 DUSP26 ITCH IRX3 PNRC2 SAFB2 SCAP MAP3K13 SFRP2 IFT57 ATF6B LMO1 DNAJA3 CD40 MTA2 PAX8 GREM1 DDX41 ETS1 CTNNB1
SLC39A5 SFSWAP NFYA FGF4 EGF ATF4 EBF2 RFX2 RASL11A NPAS4 EVX1 PBRM1 SIX1 FUBP1 MAVS CDC5L LOXL2 FOXD4L4 EZH1 HMGN5 ENO1 NSD1 INSIG1 ACTL6B ATF7
ARMCX3 MDFIC FOXJ3 PRAMEF16 DPF1 MED30 HLTF CAMK4 ACVRL1 NOG POU4F1 MID2 ERN2 EP300 DDX3X DDX5 PHF6 PPP3CA AFF3 OTX1 MSX2 FHL2 PHF10 NR1H4 ABCG1
HDAC1 RGMA PLK3 PARK7 MNAT1 NLRC4 HOXD1 PRDM12 KLF11 MYF5 DGKQ MACROH2A1 ACTR8 EWSR1 CMKLR1 KMT2B MED18 ASCC2 IFNAR2 ANKRD42 DPY30 RELA P2RY1 COMMD3 TLE5
SALL1 HOXA13 CAMTA1 GMNN LHX8 PBX3 CHUK POU4F3 ACVR2B GATAD1 POU6F2 IKZF1 CD36 SGK1 SNIP1 HNRNPUL1 PRDM16 CC2D1B HINFP ISL2 NAMPT GLI2 MYO6 ELF1 PRMT3
SATB1 ING4 PADI2 CCDC62 MAPK8 IRX1 HOXA7 ITGB1BP1 PIK3R1 DMRTA2 BRWD1 MAF BMPR1B AGO2 NUP62 LHX3 NACC1 MAEL DDX54 SMARCB1 CAMTA2 FOXD4L5 MAPRE3 CDKN1B NKRF
PPP3CB CFLAR HTATSF1 FGF9 GRIN1 HDAC3 PAX1 PIAS3 PHF14 ARHGAP35 PKD2 RHEBL1 FUS F2R EMX1 POU2AF1 NCOA5 CCNL2 PAXBP1 NOC2L SETD2 DUSP22 SFRP5 MED31 NPNT
GLI3 FNIP1 AKIRIN2 ARID3A NR2F2 MIER2 BCOR CXXC1 GCFC2 GLIS3 DPF2 ERCC3 DR1 KDM2A NFAM1 CHP2 EBF3 CENPB HJV FOXA3 BTG2 BRDT EGR1 KMT2C DUX4L4
IL31RA RNF41 DPRX NFIB NKX2-1 MAGEA1 PAK6 KLF6 EEF1A1 PFDN5 KDM8 RFXANK EID3 NOTCH1 INSM2 ZNF875 CDK5RAP2 SLC40A1 NFXL1 CTNNBIP1 DNMT1 HMGB1 HP1BP3 PYCARD GDF9
HIPK2 CAMKK2 BLOC1S2 MED13L OSR2 NTRK3 EED AEBP1 NFATC2 PGR RGMB EMX2 L3MBTL1 RAP2C ID3 BHLHE41 MEIS2 SLA2 JUP DENND4A IGHMBP2 PERM1 IGSF1 DMRT3 ANXA3
NR2F1 SATB2 RUVBL2 HYAL2 ELP6 NEUROD4 BMP2 PRDM7 ATXN7L3 SMAD5 PRDM5 ENY2 CTH RFXAP MAZ MDK FSTL3 ETS2 POU2F3 HEATR1 OSM KLF12 RNASEL RIPK3 EFEMP1
DBX1 EYA4 BMP8A EAF1 SCRT2 CITED4 IHH MAP2K1 DDX1 BUD31 SETX NOBOX SFRP1 HOXB7 HTATIP2 RFX8 PUS1 PRPF6 BNC1 MLXIPL IKZF5 CD38 HOXB4 NKX2-8 ATMIN
DRAP1 COMMD10 FER CREB3L1 EPC2 E2F6 POU4F2 PRDM10 PPP2R1A NR2F6 BARX2 NR2E1 ETV4 HELT SKOR2 BRWD3 MDFI CREBL2 DNAJB5 SETDB2 HSF1 ANKAR SMARCD1 HSPA8 FOXP4
LPIN3 INS FOXC2 KLF1 CTDSP1 GFI1 H1-5 ESR1 FZD8 RBPJ BAMBI MDM4 CELSR2 HR MED22 RPS27A FADS1 NDUFA13 HNF1A NCOA2 CUX1 NACA MED12L ARGFX CBX6
NFX1 EIF2AK2 SMAD3 FOXD4L6 OTX2 NIPBL RXRB DBX2 MACROH2A2 FOXP1 KCNIP3 PSMC3 HIF3A HAND2 PIK3R2 KCTD1 ALX1 PHOX2A JUN POU3F1 RUNX2 BCL11A INO80D RBM15 NCOA1
PCGF5 BRD2 E2F8 FOXI2 NFATC4 IWS1 NFE2L1 GLI4 GATAD2B MLLT1 EGR2 BHLHE23 CAV1 PIAS1 BTRC ELP5 BTF3 RLIM ESRRG MYCBP CARHSP1 HNF1B RECQL5 ESX1 CIRSR
ECM1 MTF2 HOXA11 SFMBT1 LILRB1 POU2F1 ELF5 RBMX INO80C ARHGEF11 MTERF1 SMAD7 KRAS PEX2 HMGB4 HINT1 HMGB3 GMEB2 OR7D2 MAFF HES2 CDC45 LMO3 ATF3 GLRX2
CNOT2 CCND1 PCNA PDX1 NR4A1 RCBTB1 HMX3 SMARCA4 HHEX SNAI1 MAML3 ITGB3BP NAA15 GSX2 RASD1 FOXO3 HOXC8 ANKRA2 BAZ1B SETD1B ISX NRIP1 PUF60 PML GTF2IRD2
BMP8B ARID4A FSHB SACK1G RNF4 ARRB1 AHCTF1 JAG1 ERG PRDM2 FNIP2 MNX1 KANK2 SNAPC2 LEUTX DNTTIP2 RGCC GATA2 FOXC1 ARRB2 CREBBP AKT1 CBFB LUM ADNP2
ASXL3 ARNT2 ARID5A DKK3 MAPK13 SERPINE1 PRR13 KLF13 BATF MCF2L PTGIS MED25 RFX7 LEO1 SCX MED27 ELK4 MAP3K9 MYT1 MAPK7 AIM2 CDH13 MED9 RWDD3 FGFR3
CDK1 NCK2 BHLHE22 CAMK1D GCLC CBFA2T3 ID1 KDM2B CDT1 JUND POU5F1B DLL4 EYA3 PPP1R8 RBL2 OLIG2 PHB1 FZD4 CCNL1 SIX5 NLRP3 PCBD2 CNOT8 HMGB2 HDAC11
PBX2 DNAJC2 ADCYAP1 KDM5B ESRRA MPHOSPH8 ACTN1 NR4A3 KDM3B HES3 CSRP3 MYOG PRDM13 AKNA RARA GDF5 GTF2A1L HNF4G NEUROG1 NFATC1 SNAI3 CUX2 FZD6 DAXX SKI
NEUROG3 ASCL3 IRAK2 RPS6KA1 MEF2A COMMD1 CSNK2A1 COMMD8 PRDM9 CARD14 IKZF2 CKAP2 ABRA FZD5 ERN1 SF1 DMRTA1 IRF4 ADNP IRF2BP2 IL17A RBPJL PCGF3 EN2 DKK1
LPIN2 BMAL1 LBX2 PHF12 COMMD5 BRMS1 GATAD2A KLF17 GABPB1 MZF1 HOXD13 CARM1 POFUT1 POU6F1 MAPK14 HOXC12 IFNK PURB RFX6 JAK2 HNRNPDL GSX1 RBM15B FOXP3 ELF4
ORC1 CDK11B LRPPRC EEF1D PLSCR1 KAT7 RPL6 SIRT1 CDCA7 S100A8 MXD4 OPRD1 PFDN1 MBD3L1 PSMD9 MED11 RNF20 DEAF1 NANOG POLR3G MSTN BSX CDK5RAP3 ACVR1B PIR
COPRS NOD2 PHTF1 HDGF PRAMEF1 GALR1 FOXG1 DNAJC17 MED19 CDK11A RBBP8 NR6A1 AIRE MYCL CUL2 DCANP1 BDP1 ONECUT3 CD28 PDE2A HES4 JMJD6 GLMP SAP30 PITX1
RBM39 CDK7 SETD3 CREG1 CRABP2 EREG PPP1R13L FOXB2 BMPR1A ASCL2 MYNN NR1H2 SERTAD3 FLCN SIX6 SBNO1 ETV3L COPS5 PRNP IL1A CDX2 PSRC1 PHF2 CAMK2D ETV3
HOXD4 HDAC7 PSIP1 FGF23 NOTCH2 PAX2 NEUROD1 IRX2 FABP4 SIGIRR HOXC5 NOCT NFE2L2 FOXQ1 SAP130 NR2C2 HABP4 HOXB5 BTAF1 MACC1 SFRP4 DNMT3A CRY1 DDN RCOR2
RAX CAPN15 KDM7A GALR2 NRL ANKRD33 HDAC5 RHOXF1 RUNX1 E2F2 ETV7 SNAI2 PKD1 FHOD1 MAGED1 BAZ2B PRAMEF6 IRF7 MED23 JMJD1C LYL1 GTF2I PAXIP1 SALL2 MED13
KAT2A KAT8 PRDM6 PPID DYRK1B MAFG FOXF2 MYH6 HEXB RBBP5 DACH2 CENPF NELFCD RHOG GLO1 SKOR1 ANKRD1 BRD8 HOXB13 NR1H3 POU5F1 BMPR2 CDK5 GDNF HOXA4
ASCL1 PRKD2 HNRNPK DLX4 GREM2 EHMT2 HOXD9 BRPF1 PROX2 NPAS3 ANKRD30A AGTR2 SERTAD2 E4F1 NR1I3 NRIP2 ING2 JDP2 ARHGEF2 GAS6 IFI27 ARGLU1 PAF1 ELOF1 EPHA5
RPS6KA3 DLX1 CCN1 F2RL1 CLU RRN3 IL5 MKX PPARA CCNE1 PPRC1 FOS JUNB RNF111 SENP1 GATA4 MAML2 FZD7 MLXIP SET BRF1 NPM1 HOXB9 FEZF1 ATF6
FZD2 SIX4 FOXM1 GTF2H4 PAX7 REST HDAC9 MECP2 IL16 GTF2H5 CDK12 CDK13 DRGX FHIT GABPA GNL3 PLAG1 NLK BAZ2A NFKB2 KDM4E PPM1A HMX2 HDAC8 OLIG3
IFNG CHD7 CCNT2 NODAL DLL1 EFCAB6 ELP2 BBX AHI1 ELP1 BASP1 RELN PHF19 RFX3 CHD9 SIRT7 HNRNPA2B1 BLZF1 PRDM15 CBX2 ATOH8 RB1 FOXN3 MISO1 FLII
RPS3 PRAME GTF3A OGT COMMD9 GTF2A1 CCAR1 NR3C2 FOXE3 GTF2F2 RBMXL1 FOXO4 PRDX5 ELK3 ADAM8 HIF1AN HSF2 NFIA HEYL PAX9 RCAN1 CTBP1 SNCA ABL1 MYBL1
NHLH1 NCOR2 FOSL1 ESR2 ACOD1 RNF8 ILF2 NKX2-4 PNRC1 MBD3 GDF7 RSF1 CDK9 CRTC1 CDK2 SMARCE1 ACAD8 SALL3 CAND2 NCOA7 DDX20 PHF1 HLX BEX1 PGBD1
JARID2 CTR9 HOMEZ MAP3K2 PKN2 MAPK1 PHF11 PLK1 SMARCA5 FBXO5 PRICKLE1 LEFTY1 BEND6 S1PR1 FOXA1 HMX1 PKNOX2 RHOQ SMYD3 PDLIM1 LMCD1 HDAC2 ATXN1 SAP18 AATF
IRX4 DVL3 HNF4A ACTN4 MYBBP1A CHURC1 HIRA RARB CNOT6 CEBPA CDX1 ANHX MED20 PRKD1 KAT5 GATA3 BMP5 NEUROD2 NFKBIL1 HOXA6 NRARP MLLT3 CREB5 GABPB2 PRKCH
MNT LOXL3 MED15 AXIN1 SMURF1 SIM1 SHH POU2F2 CDKN1C FLNA PAX5 MIXL1 CAT N4BP2L2 ABT1 PRRX2 HEY2 SNAPC3 OTP ATAD2B HCFC2 NKX6-2 IGBP1 RPS6KA4 GDF6
PRMT7 KDM4C GBX1 BCL10 HMG20A APBB1 MBTPS2 RNF2 BCLAF1 NKX2-6 CSDC2 SEC14L2 CRX MAX FOXS1 MIER1 MYPOP BIRC5 CAVIN4 AFF1 E2F4 PQBP1 PSEN1 KLF15 BATF3
PDE8A KMT2A PSPC1 EID2B KDM1A SETD7 IRF2 CEBPB KEAP1 CHCHD3 RFC1 HIVEP3 SMARCAL1 AMH SMAD6 NKX3-2 PRKCB SKAP1 IRX6 LHX1 ATN1 RREB1 SMAD1 CALCA MAMLD1
CREB1 PPP1R12A CD86 BMP10 IKZF4 C14orf39 HOXB3 SALL4 SBNO2 MAPK11 PCGF2 CBY1 PPP3R1 BRD9 SMURF2 DLX5 HGF SAFB EDNRB ASF1A IL4 FHL5 MCIDAS PRKCI CDK8
CCNQ SIX2 PIM1 CDX4 PLPP3 PURA MEN1 PSMD10 ONECUT2 RET SMARCD2 C1D DMTF1 MET IRF1 MTPN EHF KIT FOXD4L3 RIGI ELL SMAD4 MYOD1 COMMD6 ANKRD2
ING3 HDAC10 LRRFIP1 PHIP DCAF6 BATF2 RUNX1T1 CARD11 NKX2-2 NOTCH3 POLR2A AHR MAPK10 BCL11B ARID3C CDH1 LITAF SFPQ RITA1 SIX3 FOXR1 CHD1 CHD4 HOXA1 FOXA2
PIAS2 ADIPOQ ARHGAP22 MAP3K7 CCNA1 VSIR NRG1 DNMT3B PPIE E2F1 MTA3 RIOX2 PAWR PDCD4 PRMT2 ID2 APOBEC1 INSIG2 BCAS3 ACTL6A LMX1B HIP1 NEO1 MEF2D CNOT11
CARF SMARCA2 LPXN CGA BMP3 NR1I2 JAZF1 EPAS1 POGK BHLHA9 POU1F1 OVOL3 NEUROD6 DUX1 SLC2A4RG IRAK3 POLA1 RXRA RNF141 MTERF2 MC1R POMC DNMT3L ATF1 HOXA5
CCDC85B PROP1 EMSY BCL9L NOSTRIN MEIS3 SETDB1 CDKN2A IL1B CRLF3 NFATC3 HSF5 GATA1 MED14 IL17F MSGN1 MAD2L2 MOV10 CRK ING5 CSDE1 ELF3 RAN PRKAA1 SERPINF2
RYR2 SAP30BP FEZF2 EDRF1 ALKBH4 RALGAPA1 BARHL2 MSL3 ALK GRHL1 RNF187 SMARCA1 ARID4B LMX1A CITED1 LMO2 FOXD2 ELAVL2 KDM4B FOXD4 AEBP2 AR SMARCAD1 ERF RNF10
HDAC4 EBF1 SETD6 GSK3B SMAD9 GTF2B DHX36 CIAO1 LIN28B FOSL2 MLLT11 MYF6 FERD3L ILK NR4A2 DVL1 MYCN PRMT6 EDF1 POLR3F DDX39B CHD3 DDX17 ITGA8 MED28
L3MBTL4 CRTC2 RNF168 SCML4 POU3F3 PSMC3IP ATP8B1 RBX1 CLOCK HOXC4 DEPDC1 FBXW11 PBXIP1 SLC26A3 PRKAR1A PBX1 OVOL2 KDM4A MAML1 LRP5 CER1 CIAO3 FAM170A RAD21 ICAM1
CCNC SHOX NMI NFIL3 IRX5 EPC1 DEDD CDON BBS7 EGFR CEBPG NKX2-5 CHD6 CHP1 GSC PYDC1 MED16 RNF14 MED6 IGF1 EHMT1 NLRC5 MAPK3 MTF1 DPF3
HMGXB4 CHRDL1 NFKBID CNOT7 GTF2E2 PRDM1 EDA2R CEBPZ NPAT LMO4 CIITA IRAK1 CRTC3 CTNND2 MTA1 HES1 ARX ATOH1 DSG4 PTF1A LGR4 MRGBP CIPC CREM LRIF1
CYTL1 AJUBA HMGA2 CTBP2 BIRC2 BMP4 EBF4 GLIS1 OLIG1 MBD3L3 NDP HOXA9 RBFOX2 MLIP LEF1 L3MBTL2 NR5A2 NFKBIA DEDD2 SAMD4B INSM1 GRHL3 ANKRD49 CD80 REXO4
CYP1B1 MBD1 MYCBP2 LRP6 PKIA PTTG1 RAD54L2 PCID2 HOXC11 ETV2 PITX3 KDM1B PER2 DAB2IP FOSB IRF6 AFAP1L2 HOXD12 DOT1L PHF8 NR0B1 ASXL2 EYA2 PRDM8 EGR4
RPS6KA5 MBTD1 ASF1B RPRD1B RHOH IL2 PRRX1 KLF16 SCYL1 BAHD1 RUVBL1 CC2D1A BMP7 RRP8 EN1 PTPRK COMMD2 CACTIN POU3F4 FOXN4 KLF9 SMARCC2 MICAL2 RGS14 RIPPLY1
POU5F2 MEF2C MLLT6 NAA16 EVX2 LIN28A MTOR MYOCD HOXC13 SLC11A1 PTGES2 GAL PLAC8 EID2 NFRKB PREB ASH1L ABHD14B PPM1F PADI4 MAFK POLR2K CCAR2 CNOT10 CRYM
CHMP1A AICDA MGA ARID1B SIRT2 MAFB FEV FADD MYB NR1D2 NR5A1 SND1 MYC MRTFB ASXL1 RRM2 RIOX1 NELFA BRD7 MED8 MLLT10 DMRTB1 AAMDC BRMS1L MYT1L
MEIS1 INO80E PRKAA2 PHOX2B IKZF3 FGFR1 NUCLEOLIN EGR3 DTX1 NFKB1 PA2G4 ATXN7 HOXB2 FOXP2 CALR AFF4 FOXN1 ERCC2 H2AZ1 IRF3 MBD3L4 MEOX1 CD3D HOXA3 ERBB2
ARID1A MAP2K5 HES6 CBX1 NRBF2 HMG20B E2F3 RAB7B ATRX CREBZF FOXD1 ANXA4 SMARCC1 HOXA2 MTDH CHRD ADRB2 ABLIM3 FOXK2 CHD8 HEY1 NAB1 ETV5 IL23A RCOR3

Gene list: regulation of nucleic acid-templated transcription
Any process that modulates the frequency, rate or extent of nucleic acid-templated transcription. (Gene Ontology, GO_1903506)
Link: http://amigo.geneontology.org/amigo/term/GO:1903506
